FAM99A (family with sequence similarity 99 member A)
Homo sapiens, LncTarD

Positively regulated targets (1):
- YAP1 (Yes1 associated transcriptional regulator): Pre-eclampsia, ceRNA(miR-134-5p), cell proliferation(+);cell invasion(+);apoptosis process(-); PMID 33111745
